Relations of Homo sapiens SLC38A5 in MSigDB transcription factor motif sets, through Pathway Commons

SLC38A5 has its expression controlled by ARNT; LEF1; MAX; MYC; MYCN; PAX4; STAT1; STAT3; STAT5A; STAT5B.